Organism: Mus musculus
Source: miEAA, miRTarBase mature

microRNAs (3):
- mmu-miR-466n-5p
- mmu-miR-669d-5p
- mmu-miR-466l-5p

microRNA set: Carnmt1
